Organism: Candida albicans SC5314
Source: Candida Genome Database phenotype annotations

Genes whose perturbation gives this phenotype (5):
- RFX2 (Rfx2p): null, homozygous diploid, classical genetics PMID:38183361
- MRV6 (Mrv6p): null, homozygous diploid, classical genetics PMID:42567512
- RAD53 (serine/threonine/tyrosine protein kinase): overexpression, homozygous diploid, classical genetics PMID:39402632; overexpression, homozygous diploid, classical genetics PMID:41051314
- GST1 (Gst1p): null, homozygous diploid, classical genetics PMID:39402632
- MOH1 (Moh1p): null, homozygous diploid, classical genetics PMID:40915675

Phenotype: resistance to chemicals: increased (methyl methanesulfonate)
Parent terms: is a resistance to chemicals: increased
